# abnormality of the nares

Organism: Homo sapiens
Source: Harmonizome dataset HPO Gene-Disease Associations
Set type: phenotype
Association: gene-phenotype associations by mapping disease genes to disease phenotypes
Measurement: association by data aggregation

Abnormality of the nostril. (Human Phenotype Ontology, HP_0005288)

Genes (283):
DHDDS, TUBGCP6, OFD1, USH2A, ROR2, TCTN1, XYLT1, ACSL4, GPC3, KCNE5, TTC8, HMGA2, PGAP3, CSPP1, SHH, RAD21, PROM1, FGFR2, ATIC, UBR1, CA4, LRPPRC, IFT122, PEX19, EXT2,
ACTG2, BEST1, ALX4, AKT1, ANKRD11, MYH3, ARID1B, ADSL, GPC6, TFAP2A, PEX16, CHL1, CRX, NPHP1, GLI3, NR2E3, IDH3B, GPC4, OCLN, CUL7, BUB1B, ZNF423, FGFR3, SLC17A5, KDM6A,
PRPF4, MAP2K1, FGD1, RPGR, SLC26A2, UBE3B, EXT1, DIS3L2, TOPORS, PORCN, KCNJ8, CPLANE1, PDE6D, FAM20C, TMEM237, PIGV, NFIX, INPP5E, PRPF31, CC2D2A, TMEM231, ADAMTS18, NEK2, PEX5, GJA1,
GNPAT, YWHAE, CRB1, ADAMTSL2, CHN1, CD96, EFTUD2, PEX10, TMEM216, GNPTAB, RHO, FAM161A, CCDC8, CERKL, AHI1, CNGA1, FGF3, FAM111A, PEX14, HDAC4, IDUA, FLNB, GLI2, PDE6B, AGL,
KIZ, ZBTB24, GNS, KIF11, SMC1A, RP1, SKIC3, PRCD, RBM8A, CANT1, PRPF8, MKS1, RP2, KCTD1, SMARCA2, IMPG2, INS, FTO, RMRP, TBC1D24, CLRN1, RP9, ZSWIM6, TULP1, EYS,
MERTK, TMEM138, LRP2, MESP2, RPGRIP1L, SNRNP200, BCOR, DNMT3B, PDHA1, PDE6G, PCARE, CRBN, TMEM67, DOCK7, ARL13B, CASK, PEX11B, PIGA, MAP2K2, FIG4, DHCR24, RAB3GAP2, IMPDH1, B9D1, TUB,
SC5D, MID1, DLL3, COL11A1, DHCR7, TBX6, PRKAR1A, TCTN2, ARL2BP, CEP290, PRPF3, FSCN2, PLOD3, KLHL7, MAK, SEC23A, AGA, IFT43, HIC1, ECEL1, PEX3, SAG, TFAP2B, IRX5, ARL6,
TBC1D20, B3GLCT, ATRX, TRIP11, CRLF1, FBN1, SKI, NRAS, WNT3, RDH12, PRRX1, GUCA1B, PDE6A, SUMF1, EHMT1, INPPL1, WDR19, ESCO2, SLC7A14, ROM1, RLBP1, ZNF513, RNF135, SEMA4A, SPATA7,
FH, COL2A1, NSD1, PDE4D, CLCF1, POU1F1, TCF4, SHOC2, NOTCH2, RAB18, ABCC9, RBM10, CAMTA1, EYA1, RPE65, ANTXR1, PEX26, ABCA4, BRAF, CFAP418, PTEN, NAA10, KPTN, ALX3, SETBP1,
LEMD3, COL11A2, OBSL1, CEP41, MEGF8, KIF22, ATP6V0A2, NRL, SMC3, NIPBL, WNT5A, MPLKIP, PAFAH1B1, OTX2, HDAC8, CNTN4, MEF2C, PRPF6, LFNG, FLII, CDHR1, HRAS, TCTN3, PAK3, PIEZO2,
RAB3GAP1, GCK, PAX1, ABCC8, CDKL5, HES7, PRPH2, KRAS, PEX13, GBA1, PEX2, CNGB1, RARB, PIGO, KIF7, SATB2, MYCN, PTH1R, HOXB1, PEX6, MPST, PEX12, PTPRF, KCNJ11, RGR,
AMMECR1, FGFR1, PEX1, LRAT, RAI1, RPS6KA3, WDR35, RBP3

Link: http://compbio.charite.de/hpoweb/showterm?id=HP:0005288
